# autosomal dominant pseudohypoaldosteronism type 1

Organism: Rattus norvegicus
Source: Rat Genome Database disease ontology annotations
Evidence codes: ISO sequence orthology; ISS sequence or structural similarity

A pseudohypoaldosteronism characterized by Salt wasting resulting from renal unresponsiveness to mineralocorticoids that has material basis in heterozygous mutation in the NR3C2 gene on chromosome 4q31.

Genes annotated directly (2):
- Cul3 (cullin 3): ISO from ClinVar PMID:25741868
- Nr3c2 (nuclear receptor subfamily 3, group C, member 2): ISO from OMIM; ISO from ClinVar PMID:15126534; ISO PMID:9662404; 1 more

Identifier: DOID:0060855
Synonyms: autosomal dominant PHA 1; PHA1A; pseudohypoaldosteronism, type I, autosomal dominant; pseudohypoaldosteronism, type I, dominant
Parent terms: is a autosomal dominant disease; is a pseudohypoaldosteronism
